Organism: Homo sapiens
Source: DSigDB
Evidence: ChEMBL activity

Targets (1):
- CBX1 (chromobox 1): Potency 6.0 nM

Compound: Rufinamide
